Relations of Homo sapiens NCOA6 in MSigDB transcription factor motif sets, through Pathway Commons

NCOA6 has its expression controlled by E2F1; ESRRA; FOXO4; GCM1; GTF2A1; GTF2A2; GTF3A; JUN; MEIS1; MYC; PAX5; SP1; SRF; TCF3; TFDP1; VDR; YY1; ZBTB14.